# Crigler-Najjar syndrome

Organism: Rattus norvegicus
Source: Alliance of Genome Resources disease annotations
Evidence codes: IEA electronic annotation; IMP mutant phenotype

A bilirubin metabolic disorder that involves a build up of bilirubin as bilirubin is not being broken down as a result of a lack or deficiency of the enzyme uridine diphosphate glycosyltransferase (UGT).

Associated genes (1):
- Ugt1a1 (UDP glucuronosyltransferase family 1 member A1): implicated, IMP PMID:22765254 | implicated via orthology, IEA based on UGT1A1 (Hsa)

Identifier: DOID:3803
Synonyms: bilirubin UDP glucuronyl transferase deficiency; Crigler Najar Syndrome; Crigler-Najjar syndrome, type I; Familial Nonhemolytic Unconjugated Hyperbilirubinemia; Hereditary Unconjugated Hyperbilirubinemia
Parent terms: is a syndrome; is a bilirubin metabolic disorder; is a Hereditary Hyperbilirubinemia
